# Ulnar deviation of the hand

Organism: Homo sapiens
Source: Human Phenotype Ontology gene annotations

Divergence of the longitudinal axis of the hand at the wrist in a posterior (ulnar) direction (i.e., towards the little finger).

Genes with this phenotype in their diseases (30):
- ADGRG6 (adhesion G protein-coupled receptor G6): lethal congenital contracture syndrome 9 (OMIM:616503, 1/4)
- ALG9 (ALG9 alpha-1,2-mannosyltransferase): ALG9-CDG (ORPHA:79328, occasional); Gillessen-Kaesbach-Nishimura syndrome (OMIM:263210, 8/8)
- ASXL3 (ASXL transcriptional regulator 3): Bainbridge-Ropers syndrome (OMIM:615485, 3/7)
- B9D2 (B9 domain containing 2): Meckel syndrome, type 10 (OMIM:614175, 1/1)
- BICD2 (BICD cargo adaptor 2): spinal muscular atrophy, lower extremity-predominant, 2b, prenatal onset, autosomal dominant (OMIM:618291, 1/2)
- CILK1 (ciliogenesis associated kinase 1): endocrine-cerebro-osteodysplasia syndrome (OMIM:612651, 6/6)
- COMP (cartilage oligomeric matrix protein): pseudoachondroplasia (OMIM:177170)
- DPYSL5 (dihydropyrimidinase like 5): Ritscher-Schinzel syndrome 4 (OMIM:619435, 1/6)
- ERI1 (exoribonuclease 1): spondyloepimetaphyseal dysplasia, Guo-Campeau type (OMIM:620663, 1/1)
- FAT4 (FAT atypical cadherin 4): van Maldergem syndrome 2 (OMIM:615546, 1/1)
- FLNA (filamin A): Frontometaphyseal dysplasia (ORPHA:1826, frequent)
- FRA10AC1 (FRA10A associated CGG repeat 1): neurodevelopmental disorder with growth retardation, dysmorphic facies, and corpus callosum abnormalities (OMIM:620113, 1/5)
- LAMA5 (laminin subunit alpha 5): bent bone dysplasia syndrome 2 (OMIM:620076, 3/3)
- LBR (lamin B receptor): Greenberg dysplasia (OMIM:215140)
- MAFB (MAF bZIP transcription factor B): multicentric carpo-tarsal osteolysis with or without nephropathy (OMIM:166300)
- MAN2C1 (mannosidase alpha class 2C member 1): congenital disorder of deglycosylation 2 (OMIM:619775, 1/5)
- MAP3K7 (mitogen-activated protein kinase kinase kinase 7): frontometaphyseal dysplasia 2 (OMIM:617137); Frontometaphyseal dysplasia (ORPHA:1826, frequent)
- MED12 (mediator complex subunit 12): blepharophimosis - intellectual disability syndrome, MKB type (OMIM:300895, 1/5)
- MUSK (muscle associated receptor tyrosine kinase): fetal akinesia deformation sequence 1 (OMIM:208150)
- MYH3 (myosin heavy chain 3): distal arthrogryposis type 2B3 (OMIM:618436, 3/3)
- PAX3 (paired box 3): craniofacial-deafness-hand syndrome (OMIM:122880)
- PEX1 (peroxisomal biogenesis factor 1): peroxisome biogenesis disorder 1A (Zellweger) (OMIM:214100)
- PIK3CA (phosphatidylinositol-4,5-bisphosphate 3-kinase catalytic subunit alpha): CLOVES syndrome (ORPHA:140944, frequent)
- RBM28 (RNA binding motif protein 28): ANE syndrome (ORPHA:157954, frequent); ANE syndrome (OMIM:612079)
- RBM8A (RNA binding motif protein 8A): thrombocytopenia-absent radius syndrome (OMIM:274000, 1/1)
- RYR3 (ryanodine receptor 3): congenital myopathy 20 (OMIM:620310, 1/2)
- SLC26A2 (solute carrier family 26 member 2): Multiple epiphyseal dysplasia type 4 (ORPHA:93307, occasional)
- SPART (spartin): Troyer syndrome (OMIM:275900, 2/2)
- WSB2 (WD repeat and SOCS box containing 2): Luo-Agrawal neurodevelopmental syndrome (OMIM:621552, 1/1)
- ZEB2 (zinc finger E-box binding homeobox 2): Mowat-Wilson syndrome due to monosomy 2q22 (ORPHA:261537, occasional); Mowat-Wilson syndrome due to a ZEB2 point mutation (ORPHA:261552, occasional)

Further genes annotated to more specific terms (4):
- PCDHGC4 (protocadherin gamma subfamily C, 4)
- COL9A2 (collagen type IX alpha 2 chain)
- COL9A1 (collagen type IX alpha 1 chain)
- COL9A3 (collagen type IX alpha 3 chain)

Identifier: HP:0009487
Synonyms: Ulnar deviation of hands; Ulnar deviation of the hands
Parent terms: is a Ulnar deviation of the hand or of fingers of the hand
Child terms with annotated genes: Ulnar deviated club hands (4)
